SIDT2 (Homo sapiens): relations recorded in curated interaction databases

SIDT2 interacts with ABHD14A (BioGRID) [PMID 33961781]; ACTA2 (BioGRID) [PMID 33961781]; ADCY9 (BioGRID) [PMID 33961781]; ADGRG5 (IntAct/BioGRID) [PMID 28514442, 33961781]; ALG12 (BioGRID) [PMID 33961781]; ALG9 (BioGRID) [PMID 33961781]; ANKLE2 (BioGRID) [PMID 33961781]; ANO6 (BioGRID) [PMID 33961781]; AP3D1 (BioGRID) [PMID 33961781]; AP3S1 (BioGRID) [PMID 33961781]; AP3S2 (BioGRID) [PMID 33961781]; ARMCX3 (BioGRID) [PMID 33961781]; ATP11C (BioGRID) [PMID 33961781]; ATP2B4 (BioGRID) [PMID 33961781]; BTN2A2 (BioGRID) [PMID 33961781]; C1orf43 (BioGRID) [PMID 33961781]; CAMLG (BioGRID) [PMID 33961781]; CCDC115 (BioGRID) [PMID 33961781]; CHRNA10 (BioGRID) [PMID 33961781]; CHRNA4 (BioGRID) [PMID 33961781]; CHRNB2 (BioGRID) [PMID 33961781]; CHRNB4 (BioGRID) [PMID 33961781]; CHRND (IntAct/BioGRID) [PMID 28514442, 33961781]; CLDND1 (BioGRID) [PMID 33961781]; CLRN2 (BioGRID) [PMID 33961781].
SIDT2 interacts with CNNM1 (BioGRID) [PMID 33961781]; CUX1 (BioGRID) [PMID 33961781]; DCAKD (BioGRID) [PMID 33961781]; DDHD2 (BioGRID) [PMID 33961781]; DHRS3 (BioGRID) [PMID 33961781]; DHRS7 (BioGRID) [PMID 33961781]; DNAJC16 (BioGRID) [PMID 33961781]; DNAJC18 (BioGRID) [PMID 33961781]; DSE (BioGRID) [PMID 33961781]; ECSIT (BioGRID) [PMID 33961781]; EDA (BioGRID) [PMID 33961781]; EFNA4 (BioGRID) [PMID 33961781]; ENTREP1 (IntAct/BioGRID) [PMID 26186194, 28514442, 33961781]; ENTREP3 (BioGRID) [PMID 33961781]; EPHX1 (BioGRID) [PMID 33961781]; ERMP1 (BioGRID) [PMID 33961781]; FITM2 (BioGRID) [PMID 33961781]; FKRP (BioGRID) [PMID 33961781]; FUT8 (BioGRID) [PMID 33961781]; FZD2 (BioGRID) [PMID 33961781]; FZD8 (BioGRID) [PMID 33961781]; GABRA3 (BioGRID) [PMID 33961781]; GABRD (IntAct/BioGRID) [PMID 28514442, 33961781]; GHDC (BioGRID) [PMID 33961781]; GJA1 (BioGRID) [PMID 33961781].
SIDT2 interacts with GOLIM4 (BioGRID) [PMID 33961781]; GOLM1 (BioGRID) [PMID 33961781]; GP1BB (BioGRID) [PMID 33961781]; GPR21 (IntAct/BioGRID) [PMID 28514442, 33961781]; GPR89A (BioGRID) [PMID 33961781]; GPR89B (BioGRID) [PMID 33961781]; HNF1A (BIND) [PMID 14988562]; HTR3A (IntAct/BioGRID) [PMID 28514442, 33961781]; HTR3C (BioGRID) [PMID 33961781]; IL1RAP (BioGRID) [PMID 33961781]; KCNJ11 (BioGRID) [PMID 33961781]; KITLG (BioGRID) [PMID 33961781]; KLRC2 (BioGRID) [PMID 33961781]; KLRC3 (BioGRID) [PMID 33961781]; KLRC4 (BioGRID) [PMID 33961781]; KLRG2 (BioGRID) [PMID 33961781]; LCLAT1 (BioGRID) [PMID 33961781]; LRP10 (BioGRID) [PMID 33961781]; LRRC8A (BioGRID) [PMID 33961781]; LRRC8C (BioGRID) [PMID 33961781]; LRRC8D (BioGRID) [PMID 33961781]; LRRC8E (BioGRID) [PMID 33961781]; LYPD6 (IntAct/BioGRID) [PMID 26186194, 28514442, 33961781]; MANEA (BioGRID) [PMID 33961781]; MIA2 (BioGRID) [PMID 33961781].
SIDT2 interacts with MIA3 (BioGRID) [PMID 33961781]; MTARC1 (BioGRID) [PMID 33961781]; NAT14 (BioGRID) [PMID 33961781]; NDUFAF1 (BioGRID) [PMID 33961781]; NDUFB3 (BioGRID) [PMID 33961781]; NDUFB8 (BioGRID) [PMID 33961781]; NDUFC2 (BioGRID) [PMID 33961781]; NPLOC4 (BioGRID) [PMID 33961781]; OMA1 (BioGRID) [PMID 33961781]; PIGA (BioGRID) [PMID 33961781]; PIGO (BioGRID) [PMID 33961781]; PLD6 (BioGRID) [PMID 33961781]; PLEKHB1 (BioGRID) [PMID 33961781]; PLPPR3 (BioGRID) [PMID 33961781]; PNLDC1 (IntAct/BioGRID) [PMID 28514442]; POMT2 (BioGRID) [PMID 33961781]; PREB (BioGRID) [PMID 33961781]; PTH1R (IntAct/BioGRID) [PMID 26186194, 28514442]; RABAC1 (BioGRID) [PMID 33961781]; RNF181 (BioGRID) [PMID 33961781]; SARAF (BioGRID) [PMID 33961781]; SCN4A (BioGRID) [PMID 33961781]; SELENOT (BioGRID) [PMID 33961781]; SLC12A2 (BioGRID) [PMID 33961781]; SLC12A7 (BioGRID) [PMID 33961781].
SIDT2 interacts with SLC12A9 (BioGRID) [PMID 33961781]; SLC15A4 (BioGRID) [PMID 33961781]; SLC27A3 (BioGRID) [PMID 33961781]; SLC29A1 (BioGRID) [PMID 33961781]; SLC39A4 (IntAct/BioGRID) [PMID 26186194, 28514442, 33961781]; SLC4A2 (BioGRID) [PMID 33961781]; SMIM5 (BioGRID) [PMID 33961781]; SMPDL3B (BioGRID) [PMID 33961781]; SPPL2B (BioGRID) [PMID 33961781]; ST7 (BioGRID) [PMID 33961781]; ST7L (BioGRID) [PMID 33961781]; STS (IntAct/BioGRID) [PMID 28514442]; SVOPL (BioGRID) [PMID 33961781]; SYVN1 (BioGRID) [PMID 33961781]; TBXA2R (BioGRID) [PMID 33961781]; THEM6 (BioGRID) [PMID 33961781]; TM2D2 (IntAct/BioGRID) [PMID 28514442, 33961781]; TMEM131 (BioGRID) [PMID 33961781]; TMEM179B (BioGRID) [PMID 33961781]; TMEM30B (IntAct/BioGRID) [PMID 28514442]; TMEM63A (BioGRID) [PMID 33961781]; TMEM63B (BioGRID) [PMID 33961781]; TMEM94 (BioGRID) [PMID 33961781]; TMEM9B (BioGRID) [PMID 33961781]; TMPRSS12 (IntAct/BioGRID) [PMID 28514442, 33961781].
SIDT2 interacts with TUSC3 (BioGRID) [PMID 33961781]; UBAC2 (BioGRID) [PMID 33961781]; UNC93B1 (BioGRID) [PMID 33961781]; UPK1A (IntAct/BioGRID) [PMID 28514442]; UXS1 (BioGRID) [PMID 33961781]; VANGL1 (BioGRID) [PMID 33961781]; VANGL2 (BioGRID) [PMID 33961781]; VNN2 (BioGRID) [PMID 33961781]; WLS (BioGRID) [PMID 33961781]; YIF1A (BioGRID) [PMID 33961781]; YIPF3 (IntAct/BioGRID) [PMID 28514442, 33961781]; ZACN (BioGRID) [PMID 33961781]; ZDHHC18 (BioGRID) [PMID 33961781]; ZDHHC5 (BioGRID) [PMID 33961781]; ZDHHC9 (BioGRID) [PMID 33961781].